Organism: Homo sapiens
Source: Harmonizome dataset DisGeNET Gene-Disease Associations
Set type: disease
Association: gene-disease associations curated from genetic association studies
Measurement: genetic association by data aggregation from genome-wide association and other genetic association studies

Genes (20):
PKD2L1, PLXNA2, DDC, DNMBP, POU2F1, CHRDL1, PHYH, STIM1, PANK2, HHAT, ORAI1, ADCYAP1, SLC22A1, OPN4, COL4A2, HTR1A, SIX6, FLT4, PEX7, AP3D1

Gene set: Miosis Disorder
Link: https://www.disgenet.org/browser/0/1/0/C0026205
